GO term: programmed cell death
Species: Gallus gallus
Database: Gene Ontology annotations
Description: A process which begins when a cell receives an internal or external signal and activates a series of biochemical events (signaling pathway). The process ends with the death of the cell.
Identifier: GO:0012501
Parent terms: is a cell death
Child terms with annotated genes: apoptotic process (246); programmed cell death involved in cell development (1); autophagic cell death (2); cornification (1); programmed necrotic cell death (13); programmed cell death in response to reactive oxygen species (3); granzyme-mediated programmed cell death signaling pathway (5); pyroptotic cell death (4); mitochondrial outer membrane permeabilization involved in programmed cell death (8)
Aspect: biological process
Evidence codes: IBA biological aspect of ancestor; IEA electronic annotation

Genes annotated directly (4):
- HTRA1 (HtrA serine peptidase 1): involved in, IBA
- NINJ2 (ninjurin 2): involved in, IBA
- RNF130 (ring finger protein 130): involved in, IBA
- HTRA2 (HtrA serine peptidase 2): involved in, IBA; IEA

Genes annotated directly: involved in, IEA (9):
PKLR, NGFR, CASP2, DFNB59, DFNA5, PPIF, PRICKLE1, TRAF2, CAPN3

Further genes annotated to more specific terms (259):
A0A8V0XAB0, A0A8V0XIN7, A0A8V0XJM7, A0A8V0Y8Z7, A0A8V0YTP2, A0A8V0ZC85, A0A8V0ZGA5, A0A8V0ZRY6, AATK, ACAA2, ACVR1B, ACVR1C, AEN, AIFM1, AIFM2, ANXA6, APAF1, APOPT1, ARL6IP5, ATF2, ATF4, ATG3, ATG9A, ATM, ATN1,
ATP2A3, BAK1, BAP1, BCL10, BCL2, BCL2L1, BCL2L10, BCL2L13, BID, BIK, BIRC6, BLOC1S2, BMF, BMPR2, BNIP1, BNIP2, BNIP3, BOK, BRAT1, BRE, BRSK1, CAPN10, CARD8, CARD9, CASP18,
CASP3, CASP6, CASP7, CASP8, CASP8AP2, CAV1, CDIP1, CDK5RAP3, CDKN1B, CEBPB, CECR2, CERS3, CHAC1, CHEK2, CIB1, CIDEA, CIDEC, CRADD, CRIP1, CRIP2, CTSB, CTSC, CTSD, CTSH, CUL1,
CUL3, CYFIP2, CYLD, CYP1B1, DAB2IP, DAP, DAP3, DAPK1, DAPK2, DDIT4, DDX5, DFFA, DFFB, DIABLO, DICER1, DIDO1, DNAJC10, DNASE1L3, DNASE2B, DNM1L, DYRK2, E2F1, EMP1, EMP2, ENDOG,
EP300, EPHA2, ERBB3, ERBB4, ERCC3, ERN1, ERN2, ERO1A, EXFABP, EXOG, FADD, FAM162A, FAM162BL, FAP, FAS, FASLG, FASTKD2, FGFR3, FNIP2, FOXO1, GAPDH, GGCT, GLI3, GRAMD4, GSKIP,
GSN, GZMA, GZMK, GZMM, HIC1, HIC2, HIP1, HIP1R, HIPK2, HSPD1, IFI27L2, IKBKE, IL12A, INFG, INHBA, IRF1, ITGAV, ITPK1, ITPR1, JMY, LAMP1, LAPTM5, LMBR1L, LOC107050199, LOC121107542,
LOC378902, LONRF2, LRRC27, MAP3K5, MCL1, MCM2, MDM2, MELK, MLKL, MLLT11, MYBBP1A, MYD88, NAIF1, NFKBIZ, NGF, NINJ1, NKX3-1, NOTCH2, NPR2, NR3C1, NSG1, OGT, P2RX4, PAK5, PARP1,
PAWR, PBLD, PDCD10, PDCD2L, PDCD6, PDE3A, PDK1, PGAM5, PLEKHO2, PLSCR1, PMAIP1, PML, PMLL, POU4F1, PPP1R13B, PRKDC, PTPMT1, QRICH1, RB1, REL, RELT, RHOT1, RHOT2, RNF152, RNF41,
RPS27L, RYR2, SAV1, SCRIB, SELENOK, SFN, SFRP2, SGPL1, SHH, SIK1, SIRT1, SIVA1, SIX3, SLC1A1, SLIT2, SLIT3, SNW1, SPG7, STK11, STK24, STK25, STK4, TAOK1, TBX2, TCHP,
TGFB2, TGFBR2, THEM4, TLR3, TM2D1, TMEM109, TMEM117, TNFRSF10B, TNFRSF1B, TNFRSF21, TNFSF10, TOP2A, TOPORS, TP53, TP53BP2, TP53I3, TP53INP1, TP63, TP73, TRADD, TRPC5, TSC2, UACA, USP28, VDAC2,
VPS35, VPS54, WNT1, XKR4, XKR6, XKR7, XKR8, ZNF622, ZPR1
